PMC9691391-7945884.f3.pdf-75-ENSG00000164896 FASTK
Homo sapiens, Enrichr library Rummagene kinases

Study: PMC9691391
Set type: gene sets mined from supplementary tables of open-access papers
Resource: https://rummagene.com/

Genes (47):
- AACS (acetoacetyl-CoA synthetase)
- ALDH3A2 (aldehyde dehydrogenase 3 family member A2)
- ALG6 (ALG6 alpha-1,3-glucosyltransferase)
- ANTXR2 (ANTXR cell adhesion molecule 2)
- ATP2B4 (ATPase plasma membrane Ca2+ transporting 4)
- B3GALT1 (beta-1,3-galactosyltransferase 1)
- BCL2L11 (BCL2 like 11)
- COA5 (cytochrome c oxidase assembly factor 5)
- COQ10A (coenzyme Q10A)
- CRKL (CRK like proto-oncogene, adaptor protein)
- E2F1 (E2F transcription factor 1)
- EEF1E1 (eukaryotic translation elongation factor 1 epsilon 1)
- ESRRG (estrogen related receptor gamma)
- FAM13C (family with sequence similarity 13 member C)
- GJA1 (gap junction protein alpha 1)
- GSR (glutathione-disulfide reductase)
- HDAC7 (histone deacetylase 7)
- KARS1 (lysyl-tRNA synthetase 1)
- MAPK10 (mitogen-activated protein kinase 10)
- MAPK14 (mitogen-activated protein kinase 14)
- MBNL3 (muscleblind like splicing regulator 3)
- MCM2 (minichromosome maintenance complex component 2)
- ME1 (malic enzyme 1)
- MED19 (mediator complex subunit 19)
- MSTO1 (misato mitochondrial distribution and morphology regulator 1)
- NAALAD2 (N-acetylated alpha-linked acidic dipeptidase 2)
- NAV1 (neuron navigator 1)
- NGFR (nerve growth factor receptor)
- PDE7A (phosphodiesterase 7A)
- PDE8A (phosphodiesterase 8A)
- RBIS (ribosomal biogenesis factor)
- RGS11 (regulator of G protein signaling 11)
- RPL9 (ribosomal protein L9)
- S100PBP (S100P binding protein)
- SAE1 (SUMO1 activating enzyme subunit 1)
- SNF8 (SNF8 subunit of ESCRT-II)
- ST6GAL1 (ST6 beta-galactoside alpha-2,6-sialyltransferase 1)
- TINCR (TINCR ubiquitin domain containing)
- TRIOBP (TRIO and F-actin binding protein)
- TRMT11 (tRNA methyltransferase 11)
- TUBE1 (tubulin epsilon 1)
- UBE3D (ubiquitin protein ligase E3D)
- VANGL1 (VANGL planar cell polarity protein 1)
- WASF2 (WASP family member 2)
- WASHC4 (WASH complex subunit 4)
- ZFAND2A (zinc finger AN1-type containing 2A)
- ZNF592 (zinc finger protein 592)
